Organism: Pseudomonas aeruginosa PAO1
Source: Gene Ontology annotations
Aspect: biological process
Evidence codes: IBA biological aspect of ancestor

Genes annotated directly (1):
- PA5085 (transcriptional regulator): involved in, IBA

Further genes annotated to more specific terms (7):
- nusG (transcription antitermination protein NusG)
- PA1575 (hypothetical protein)
- lepA (elongation factor 4)
- rsmA (carbon storage regulator)
- amiR (aliphatic amidase regulator)
- nusA (transcription elongation factor NusA)
- pmpR (transcriptional regulator PmpR)

GO term: positive regulation of gene expression
Any process that increases the frequency, rate or extent of gene expression. Gene expression is the process in which a gene's coding sequence is converted into a mature gene product (protein or RNA).
Identifier: GO:0010628
Parent terms: is a regulation of gene expression; is a positive regulation of macromolecule biosynthetic process
Regulates: positively regulates gene expression
Child terms with annotated genes: negative regulation of heterochromatin formation (1); transcription antitermination (3); positive regulation of translation (3); negative regulation of gene silencing by regulatory ncRNA (1)
